Transcription factor: EGR4 (early growth response 4)
Species: Homo sapiens
Database: ChEA3 tissue library, endocrine glands
Content: genes co-expressed with the factor in samples of this tissue

Co-expressed genes (300):
RP11-883G10.1 RP11-281O15.7 TRIM43 RP11-347C12.12 PDLIM1P3 AC011406.2 CFAP77 SP9 RP11-1060J15.5 TPT1P11 CYP2A7P1 AK4P5 IGLV3-13 CALHM3 TRBV7-9 SLC22A14 SMPD4P2 RP11-536P16.4 PGAM4P2 SSU72L4 TTTY25P RP11-345P4.11 RP11-564C4.4 POM121L12 UCMA
RP11-163O19.11 FECHP1 OR11K2P RP11-716A19.3 OR2M5 AP000350.8 SSU72L5 RP11-219G17.6 DNM1P49 RP11-344L13.1 KRT18P50 PRR30 SSU72P6 HMX2 AIFM1P1 CEACAM18 GAGE12C GAGE12D MTND1P20 TTC39DP OR7E105P KRT74 RFPL4AP1 AC006509.4 SPACA1
OR4A16 RP11-126O22.11 NPAP1P6 RP11-90H3.1 CICP8 KIR3DP1 RP11-414H17.2 RP11-536P16.8 KRT18P39 ADORA2BP1 SPATA8 IL13 SRY FO538757.2 SLC6A19 CICP23 UNC93B2 CYP2C59P NBPF7P RP11-89B16.2 KRT17P1 AC007322.3 AC010141.1 BCRP6 CIMAP1D
OR2J4P RP11-56P9.10 PIEZO1P2 CT45A1 KRTAP10-3 THUMPD1P1 CTC-523E23.10 OR2M7 KRTAP6-3 AC010522.1 VSTM2B AC092159.1 POTED CTC-360J11.4 HTR4 PRAMEF6 CICP11 AKR1B1P6 RP11-433P17.1 RP11-216N14.5 KARS1P1 TSBP1 FAM90A5 RBPJP6 TMEM256P1
RP11-241F15.5 GOLGA8EP RP11-371E8.2 RP11-1378G18.1 KRTAP10-7 FAM90A17 OR1X5P CICP22 PRELID3BP10 CUBNP1 AC069282.6 ZFRP1 SLC32A1 AC009237.10 RP11-4M23.4 KIR2DS4 CCDC87 RP11-640N20.8 RP1-290I10.2 MAGEB6B ANKRD53 KISS1R USP17L16P MRPS31P1 CTD-3148I10.9
SPATA31E1 HMGN2P30 USP17L22 H2BW2 SPACA3 YPEL5P2 IMPDH1P11 RNF151 TECRP2 RP11-302F12.2 TUBB8P3 RP11-4K3__A.3 MARK2P15 PSMC1P13 RPL7P25 RP11-356C4.6 MTATP6P30 PRDM9 PLPPR5 GLDCP1 RPL23AP4 GRPEL2P3 KRT8P40 CH507-152C13.4 RP13-1056D16.2
DCAF13P2 RP11-293B20.2 NUDT19P5 HNRNPH1P2 S100A7A RPS24P16 PYDC1 CTB-96E2.2 GOLGA8DP TMBIM7P CTD-3236F5.1 MTND2P13 ELMO2P1 ANKRD26P3 BX072566.1 RP11-467J12.2 RP11-528A4.3 ODF4 RP11-129B9.2 TBC1D21 AL133244.1 MTCO3P30 OR2F1 PURG ADAM6
WFIKKN1 ABCD1P2 TERF1P5 PUDPP2 RP11-382J24.2 SLC22A8 KRT16P1 LINC02881 GOLGA2P8 AKR1C8 SLC28A1 RPS4XP19 UROC1 ABC14-864958H18.2 EOMES CICP26 HAPLN4 KB-1396H2.2 RP11-400K9.2 CAPN14 PGLYRP1 RP11-708L7.9 MESP1 AC006461.2 DCAF12L1
MYBPHL RP11-333A23.2 GALR3 CHRNA2 KIR3DL1 RP11-440J4.2 TRAV14DV4 RP11-745H7.1 PDCD6IPP1 XRCC6P4 SHMT1P1 FIG4 BCRP7 RPS18P9 KCNV2 KRT18P24 RP11-674I16.1 RP1-232L24.4 PRR23B THAP12P5 SEPTIN7P1 KRT25 RP11-5N19.3 RP11-104C4.2 UOX
RP11-262H14.5 SUMO1P2 LLNLR-276E7.1 GOT2P2 RP1-102E24.9 RP11-667F9.1 CTD-3187F8.12 PTMAP3 AC010150.1 ABCA4 GPR32P1 TRIL CHIA MARCKSL1P1 WFDC12 RP11-178H8.3 LAIR2 SEPHS1P1 RP11-115A14.1 REXO1L6P FOLH1B GSTA10P RABIF TYW3 PROX2
RFX8 RP11-288K12.1 AC064836.3 RP11-102M11.1 RPL4P4 KB-226F1.5 TM4SF4 GPR137B LANCL2 FETUB HSPD1P10 HPSE2 MYD88 FAM90A14 PDE6H DNM1P31 FCGR3B AK6 LILRA1 CTC-451A6.5 AC026150.6 DNM1P34 RP11-632K20.6 TAS1R1 FZD9
FOXD4L5 PRPSAP2 OR8D2 HRH3 KCNK13 OR6C72P USP17L9P TSPAN13 TSN KRTAP10-11 NPY2R TLCD1 CPB2 GNAQP1 GFRA3 RP11-144O23.22 GAPDHP48 CABP1 TM9SF4 KCTD6 ZBTB5 FTH1P22 MTCYBP14 PNPLA8 FGFBP3
